Organism: Rattus norvegicus
Source: Gene Ontology annotations
Aspect: molecular function
Evidence codes: IDA direct assay; IEA electronic annotation; ISO sequence orthology

Genes annotated directly (3):
- Cyp1a1 (cytochrome P450, family 1, subfamily a, polypeptide 1): enables, IEA; ISO
- Cyp24a1 (cytochrome P450, family 24, subfamily a, polypeptide 1): enables, IDA PMID:25727742; IEA
- Cyp3a2 (cytochrome P450, family 3, subfamily a, polypeptide 2): enables, ISO

GO term: vitamin D 24-hydroxylase activity
Catalysis of the hydroxylation of C-24 of any form of vitamin D.
Identifier: GO:0070576
Parent terms: is a steroid hydroxylase activity
Child terms with annotated genes: 25-hydroxycholecalciferol-24-hydroxylase activity (1); 1-alpha,25-dihydroxyvitamin D3 24-hydroxylase activity (1)
